O-glycan processing, core 1 (GO:0016267)
Mus musculus, miEAA, GO Annotations indirect mature

microRNAs (2):
- mmu-miR-19b-3p
- mmu-miR-301b-3p
